Organism: Mus musculus
Source: miEAA, GO Annotations indirect mature

microRNAs (17):
mmu-miR-1264-3p, mmu-miR-136-5p, mmu-miR-17-5p, mmu-miR-297b-3p, mmu-miR-3062-5p, mmu-miR-30e-5p, mmu-miR-466a-3p, mmu-miR-466b-3p, mmu-miR-466c-3p, mmu-miR-466d-3p, mmu-miR-466e-3p, mmu-miR-466i-3p, mmu-miR-466n-3p, mmu-miR-466p-3p, mmu-miR-467g, mmu-miR-5098, mmu-miR-669m-3p

microRNA set: Set1C/COMPASS complex (GO:0048188)
